lateral plasma membrane
Xenopus tropicalis, Gene Ontology annotations

The portion of the plasma membrane at the lateral side of the cell. In epithelial cells, lateral plasma membranes are on the sides of cells which lie at the interface of adjacent cells.

Identifier: GO:0016328
Parent terms: is a cellular anatomical structure; part of plasma membrane
Aspect: cellular component
Evidence codes: IBA biological aspect of ancestor; IEA electronic annotation; ISS sequence or structural similarity

Genes annotated directly (8):
- mtcl1 (microtubule crosslinking factor 1): is active in, IBA
- popdc1 (popeye domain cAMP effector 1): located in, ISS; IEA
- actn1 (actinin alpha 1): located in, ISS
- tbcd (tubulin folding cofactor D): located in, IEA | is active in, IBA
- slc30a5 (solute carrier family 30 (zinc transporter), member 5): located in, ISS
- itgb1 (integrin subunit beta 1): located in, IEA
- mark2 (microtubule affinity regulating kinase 2): located in, IEA
- kcnb1 (potassium channel, voltage gated Shab related subfamily B, member 1): located in, IEA
